GATA3
Homo sapiens, Harmonizome dataset ChEA Transcription Factor Targets

GATA binding protein 3. This gene encodes a protein which belongs to the GATA family of transcription factors. The protein contains two GATA-type zinc fingers and is an important regulator of T-cell development and plays an important role in endothelial cell biology. Defects in this gene are the cause of hypoparathyroidism with sensorineural deafness and renal dysplasia. [provided by RefSeq, Nov 2009] (NCBI Entrez Gene Database, 2625)

Link: http://www.ncbi.nlm.nih.gov/gene/2625
Set type: transcription factor
Association: target gene-transcription factor associations from low-throughput or high-throughput transcription factor functional studies
Measurement: association by data aggregation

Genes (771):
MTVR2, RAC2, PRKAR2B, BAZ2A, PIK3IP1, RAB18, SUCLG1, GAPDHS, ST6GAL1, CISH, KLK1, H3C7, SYNGR3, PGS1, TARDBP, GSTA3, TMUB1, MED30, CLU, CLSTN1, PLEKHG3, AP1M1, ILRUN, ESRRB, ZNF202,
RCC1L, RNF112, MGRN1, AACS, SMOC1, SLC45A1, MTO1, TJP3, SLC36A3, RANBP1, KRT9, ITGBL1, FNDC5, CA3, H2BC27P, DDX39A, UBA3, PRKCB, ZNF790, SPATA20, ALAD, AOX1, TACR3, IFNAR2, DLX4,
POLR3B, CHEK2, INA, NELFB, CPOX, RAP1A, RNF32, PPIL2, SLC25A28, RPS19BP1, NELFE, VAMP3, RAB17, ALPK3, HYOU1, ROMO1, CST11, LDLRAP1, ACKR2, REPS2, RAD51C, TNFAIP3, METAP1D, HASPIN, AURKA,
GATA6, FRMD8, ZNF354A, CREBRF, SPTY2D1, CDCA4, RGS8, POLE, ZIC3, PROSER2, SLC12A4, HLCS, MATR3, CD3E, MYBL2, GTPBP8, HERPUD1, CCL22, TMEM63B, B4GALNT2, ST18, SLMAP, GP5, MTERF4, JARID2,
TMEM268, RAC1, SPOCK3, SLIRP, CANX, SLC6A7, MARCHF10, PADI4, GRAMD2A, TEX2, AGRP, GGT1, STK3, OSCP1, KTN1, CPAP, TCF20, HOXC13, GALNT18, AMPH, STMND1, TMEM123, SLC25A12, DYSF, NPPB,
IRAG1, RAB13, CAPN12, GATB, ZFP64, POLR3GL, EMB, KCNH6, PTPRG, DDC, SF3A2, DDB1, SRRM1, MLLT3, COL17A1, ACTL6A, IFNL2, VAMP2, HOXD8, MLLT6, MB21D2, SGMS1, MNAT1, SGCD, FOXO6,
KIF17, EIF4ENIF1, SPIDR, MYO3B, WDR35, POLH, ITGA7, ARID5B, TMCC3, USP12, TRIM71, ZBP1, SPINT2, SOD1, PDXP, GRID1, COL4A1, UNC5D, HIC2, SQLE, PGM2L1, FITM1, PIAS3, CCL1, FSTL4,
DNMT3L, CLN8, RAD9B, ZDHHC24, PNKD, LSM4, IL25, HS3ST3B1, EIF3D, ZNF207, CRH, MBD1, FGF2, CHST8, DPP9, C14orf180, CRABP1, EEA1, SPSB4, SHISA5, TM7SF2, LZTS2, MICAL3, KLC2, ARL6IP1,
AURKAIP1, SV2B, BZW2, MAP10, MMP19, APBB2, AAR2, DDX49, LITAF, CDH13, NXPH2, U2SURP, AHCY, PSMG2, CNOT4, WNT2B, STARD10, SPNS1, ZDHHC17, WEE1, DCLK2, MYCBPAP, GNB4, AHCTF1, FERMT2,
PRRG4, ZNF280D, RANBP9, OR1D2, GNG7, ZAP70, TRMT9B, PFKFB3, FADS6, PAWR, SLAMF8, CAPN10, SLC5A10, AJUBA, TERF2, PTK2, JMY, ETV3, DISC1, BTBD9, TLK2, FGF1, PSMC4, LYSMD3, AK1,
VTN, ARL4D, BUB3, MIP, TJP2, TMEM200A, SPNS3, ELP3, PLA2G2D, RFTN1, ARPC5, ANKRD17, H2BC4, ITGAV, YBX1, EIF3E, EHBP1, NFATC2IP, SPARCL1, PLAUR, WNT7B, PRKACA, CBLC, ZMIZ1, RAB7A,
GUCA1A, SCMH1, AAMDC, RYR2, ANGEL2, GOLPH3, NXT2, PAX6, ODC1, IRAG2, WIPF2, TBCD, OXCT1, SNRPD2, ADAMTS5, LTO1, H1-4, AHRR, CLNS1A, CHMP4B, MLEC, NR5A1, DIMT1, FECH, FAF2,
SLC7A1, KAT8, EVA1B, GSKIP, PIAS2, KATNA1, RCSD1, SLC7A4, HNRNPK, VDR, PIF1, COX6C, LRRC8D, NNMT, PRRC1, SPICE1, ZBTB39, DUSP2, ADAP2, RRM2, NFATC1, BORCS6, TMEM17, S1PR2, NAGS,
NHERF2, CRIP2, LAMC1, TPP1, PLOD1, SLC4A1AP, BCO1, SLC7A2, CNGA2, TGFBR3, KLHL30, MAP2K6, PGC, ACSL4, GRB10, PDCD4, ASIC1, WDR1, ENTPD3, MAMSTR, DMTN, CYP46A1, ADCK1, CC2D1A, EPX,
SLC38A4, CCDC54, IGF1R, DPAGT1, PINK1, HOXB4, LRRC1, IRGM, PDHA1, TMEM154, RAB31, TNIP1, NR4A1, MSH2, AHR, CREB3L3, KIF2C, TRPM1, MRPS34, BCDIN3D, SSBP3, WASHC5, FABP12, NOBOX, ATN1,
CNOT2, MYT1, SPTSSA, FHIP1B, MAVS, ENTPD6, RRAGA, KCTD9, RNPEP, CMTM5, PSMA1, GPR45, WNK2, AP5S1, STK40, SLC15A5, PRMT5, NDUFS5, PIK3C2A, CDK17, TXNL1, PROC, DNAAF19, STK38L, ZNF516,
DNAJB12, DZIP1L, ORC1, SUGCT, FCSK, MSRA, GLTP, SMC3, PLEKHA7, PREP, UPK3A, KRT19, TPT1, RRM1, FTH1, HEY1, WDR45, OTUD6B, WRN, AMBP, KIF27, TIMM8A, SPPL3, MRPS2, AKAP7,
GOSR2, RGS5, PIK3C3, GNG13, CLCN7, PPT1, RANBP10, TXNDC12, DNAAF4, TKT, USHBP1, MEIS1, CCP110, MFGE8, RBMX2, IGFBP4, CREBL2, NF1, PODXL2, C5orf24, GALNT10, FEM1B, GID4, SLC2A6, SPATA46,
PTPRT, NCDN, MUC20, PEBP1, RBBP6, CNR2, JUNB, PLA2G1B, NDUFS3, OASL, P4HA2, LCE5A, GPAM, NCAPH2, LIN54, SH3RF2, KAT6B, EPCAM, EEF1AKMT2, OR11H6, ZBTB7A, CORO2A, PLA2G7, CDKN1C, PLRG1,
CREG2, CRYM, SDCBP2, RPL19, EHD1, ALOXE3, LARGE2, ESRP2, LRRC14B, ZKSCAN3, SLC25A23, AGER, AKIRIN1, TRPC3, RAB8A, MAEL, CLDN3, HTR2A, KHNYN, UGGT1, OPTN, MED22, C3orf70, CASP8AP2, RASGRP4,
RNF145, SLC38A10, SLC6A6, CAMK2A, KLK3, SIRAL1, EFS, MYC, ACADL, UBTD2, SLC4A8, CAPNS1, CCNT1, LAMB2, DDAH1, TRPC5, TAF1D, HNRNPLL, MLXIPL, TRIM21, SSR1, CARM1, GALR1, KCNK1, GLYCTK,
PICALM, SLC25A42, BLOC1S1, TCF3, DPPA2, POU3F1, OXGR1, CSNK1G3, DUSP10, AEBP2, PPP1R3F, SLC30A2, BAG4, UBLCP1, ITGA9, MTNR1B, SMAD5, SLC6A11, BRF1, RTN4IP1, SLC30A9, RPS12, RECQL4, PCMTD1, IFT54,
ERVFRD-1, AFG2A, UQCRB, TBX19, TTN, LPIN2, PACSIN3, PTBP1, HINT1, CD63, ARHGAP30, HSP90AB1, FBXO3, SMARCA5, NGEF, ASB14, ITM2B, PRG1, E4F1, ZFPM1, SNTG2, MAEA, KIAA0040, FASLG, OGT,
CNTD1, ACVR2A, KAT7, EMC4, TAC4, SDF4, BECN1, TRAPPC4, MTHFSD, MARS1, PCNX4, ADCK5, SMIM15, CTTNBP2NL, GCLC, CXCL14, SREBF2, ZFYVE1, ARHGAP9, ALOX5, LRRC4B, NIPBL, ARL4A, BTF3L4, SLC25A25,
COMMD8, KRTAP5-1, CDKN1B, ZFAND2A, SPMIP6, CASP12, RALY, UCHL3, NDC80, ABHD2, CTBP1, REM1, DAPK1, HSP90B1, CCN2, LRIG3, HMBOX1, ENDOD1, PLCXD1, STX6, METTL16, PAX1, UNC5C, RNF114, KRT7,
SPESP1, MYL4, USP28, SHISA6, ZNF213, STOX2, ALPG, CACNA2D4, RUNDC1, EIF2AK3, SOAT2, GPR143, PDE4D, HERPUD2, LRRN4, TMED10, ATP2B4, PPP1R21, ANLN, SULF2, RIPK2, HOXA10, WSB2, CLTB, CHD4,
CCR1, CACNA1B, FDPS, RNF220, LGALS3, CLTC, EFNA4, PPP1R8, AVPI1, COG1, RAG1, GABRG3, FPR2, IVNS1ABP, ANAPC1, RETSAT, B4GALT5, MAB21L1, PPP4R1, GABARAP, TMEM39B, HPCAL4, RNF31, ZFP91, MAPK1,
PIK3CB, ATP6V0A1, FBL, ATOX1, KRT75, ASB1, ACSM3, CSRP1, ARSA, NHSL1, EZH1, OPRD1, TNF, KCTD7, LBR, STRADA, UCP2, MRPS25, CEP57L1, ADGRF2P, FMOD, ADGRF1, CSNK1E, GJB5, NELL2,
DRG2, EDN1, APBB1, NEK8, RCVRN, TBCA, ASB8, KCNS2, DUSP6, MAPKAP1, TRMO, SPATS2, CCDC184, PSMB2, NDEL1, PSMB6, PCGF5, SLC36A1, TCIRG1, CMA1, PTPN12, CXCR2, ARHGEF3, YARS1, TTYH3,
PPP1R9B, PRXL2A, TP53RK, SRPK2, SEC14L1, INSL5, CCT5, EDEM3, SGCB, SMARCAD1, PDE6D, ASB15, ENTPD4, TMEM143, MAP3K21, DLG1, TNNT3, PAPSS1, MAPK8IP2, EN1, RPL15, HNRNPUL1, RGS2, NNAT, BOD1,
STT3A, PLK3, FOXD2, LDB1, GDF15, CARD14, DLL1, APOOL, CLDN7, CTSF, RXRG, NOCT, PAK1IP1, EFL1, THAP12, CIZ1, AKAP8, TMIGD1, PCYT2, DNAJB6, TNS4
